Set: DNA-binding Transcription Factor Binding (GO:0140297)
Species: Homo sapiens
Database: Enrichr library GO Molecular Function 2026
Set type: genes annotated to a Gene Ontology molecular function
Resource: http://www.geneontology.org/

Genes (298):
NLK, TWIST1, FIGLA, MAX, NAAA, GATA6, NFIA, HDAC1, DUSP26, HMGA2, SETD1A, LDB1, MDFIC, GFI1B, CIITA, CRTC2, NCOR1, TP53BP1, FOXH1, HOXA7, WWP2, TBK1, EN2, YWHAZ, CHD4,
PTMA, REST, NKX2-5, TRIB1, E4F1, LMO4, CSNK2B, CENPF, TBX6, SPEN, GTF2I, TRIB2, EGR2, EP300, RPS3, ESRRB, TAF12, ANKRD2, ATF2, PURB, ZNF653, CARM1, HIPK2, NIF3L1, PBX1,
RBPJ, POU1F1, RELA, MAD2L2, STK4, BCOR, ZBTB7A, TP53, RUNX1T1, HDAC5, SMAD3, HIRA, ZBTB17, FOXO4, PARP10, CRX, HNF4A, PITX2, SIRT1, KAT8, FLNA, CEBPA, SIRT2, PARP1, FOXA2,
TBX3, GATA2, GRHL1, CREB3, HDAC4, HEY1, BBS4, NKX3-1, DGKQ, SMAD2, EEF1D, AHR, HHEX, HIF1AN, EIF4E, LMO2, GSC, DACT1, BHLHE40, INTS13, CRTC3, CEBPG, GTF2B, SMARCD3, SMARCA1,
STING1, SP3, PASD1, CRTC1, MYOCD, DAPK3, CREB1, PRKDC, PSMD9, MED1, PITX1, TBX5, PSMC5, NEK6, TAF9, NLRP3, TCF21, HIF1A, BBS1, PPARG, HEY2, METTL23, MIXL1, NKX6-1, MTA2,
PPARA, TAF1, NUCKS1, PBXIP1, MEF2D, SIN3A, RBFOX2, RBBP8, DAZAP2, TFDP3, UBXN7, CREM, BCL11A, NFYB, RBX1, TBX20, HDAC3, DAXX, BBS5, DMAP1, ISL1, HCLS1, CHCHD2, HES1, MYOD1,
DHX9, CDKN2A, ID2, CTBP1, KAT5, MTA1, PARK7, MLXIPL, SCX, BCL6, CCNT1, UHRF2, NEUROD1, CREBBP, SOX17, TAL1, MYC, TBXT, HDAC2, MEF2A, TP73, MKKS, KEAP1, CTNNB1, FOXC1,
KAT2B, BBS2, SKI, TCERG1, BBS10, FIZ1, HOXC13, DOT1L, KDM1A, FHL2, PRDM5, TCF3, STAT3, MAGEA2, MAPK3, PSIP1, FBP1, HES6, TLE1, NFATC1, HDAC8, MTDH, GATA3, SP100, DNMT3A,
CNOT7, HCFC1, ZFPM1, MEF2C, MLX, HDAC11, LHX3, ELK1, TBP, SIK1, HAND2, KLF4, RUNX1, GATA1, YAP1, IFI27, SOST, HMGB1, NFE2L2, TCF7L2, TAF7, HDAC7, BMAL1, ZMYND8, POU5F1,
DNAJA3, DDIT3, HAND1, ADD1, NKX2-1, ZFPM2, SDR16C5, CTBP2, CRKL, SPI1, CD34, NBN, EBF4, CXXC5, BCL3, PRDM16, HDAC9, GSK3B, PURA, PIAS2, ARNT, YY1, SRY, AR, SRI,
SRF, PSMD10, CBX5, GRHL2, KAT6A, JUN, PRRX1, RB1, TTC8, TFDP1, ZBTB49, ANKRD1, ASCL1, ZBTB8A, EPAS1, PBX2, TCF23, VHL, PPARGC1A, HSPB1, TEAD3, PDX1, ATF4, KAT2A, DDX20,
SP1, EOMES, NR0B1, E2F1, TCF12, NOC2L, NPM1, GATA4, MAVS, TXLNG, TCP10L, CGGBP1, ETS2, FOS, BBS7, LYAR, BHLHE41, USF1, STAT5A, MAP3K10, USF2, BCL2, ETS1
